# ATM (ATM serine/threonine kinase)

Organism: Homo sapiens
Source: KEA3, HIPPIE library
Content: binding partners from HIPPIE

Interacting proteins (201):
KAT5 RHEB SNW1 TPT1 AAVS1 SIRT7 HNRNPUL1 CSNK1D RPA2 BRCA1 NSD3 AP3B2 ATMIN RAD17 MSH6 WRN SMC1A SREBF1 FBXO31 TOP1 MT-ND4 HDAC1 TREX1 NOLC1 TAOK2
UTP15 NDUFA8 TAOK3 SMARCB1 CHEK2 CHD4 ODR4 RAD51 IL24 SKP2 SPSB1 AP3B1 TAF1 MTA3 ATM TERF1 CD70 CDK9 OSGIN1 SCN2B BLM PARP1 CDC6 ELAVL1 DAXX
RPA1 MDM2 APLNR ZER1 ACTL6B RFC1 LPAR4 NPY2R TCL1A CD99L2 BHLHE41 USP34 MCPH1 TDP1 DCAF1 ZEB1 BAG6 AP2A2 MED1 RANBP9 DCLRE1C CXXC5 ATRIP MINK1 AP2B1
MDM4 EDNRB ESR2 TOPBP1 RAD50 PTS NABP2 P2RY8 EXO1 NUPR1 DYRK2 BMI1 IKBKG RAP2A FOXO3 NRDC GMNN BSG KAT8 P3H2 MAP3K7 BCAS3 WWOX NR4A1 XPC
UCHL3 SMAD7 MAGEC2 E2F1 BCL10 PPP1CA HMGA2 PEX5 SRSF8 FLNB TRIM28 HTR6 CDKN2C AP1B1 BRCA2 CD274 MTRR STK11 TERF2 TP53 NBN RNF123 MLH1 RASSF1 MYC
TAOK1 XPA XRCC5 MAP1S GNA11 CRX SOCS1 SMC3 EIF3E TELO2 DCAF13 ERRFI1 EEF1A1 CREB1 NAT2 PPP1CC EEF1E1 RNF40 MDC1 MTMR3 SNAI1 TIPARP YWHAZ PPP2R5C LIG4
BANP ABL1 PER3 FANCI OPRM1 H2AX RAD9A TP53BP1 CHEK1 SPOP HUWE1 MRE11 RRM1 FANCD2 MSH2 TTI1 ZNF821 RBM47 ALB MAPK14 NREP PTPA FOXO1 NOTCH1 POLR2A
TTI2 HIF1A DDX1 TRAF6 MCM2 RELA RRM2B VHL PRKDC AATF FECH RNF8 MAS1 SFN LPAR6 HSPA8 ATR BRAT1 KDM2A RNF20 HDAC6 ATF2 DCLRE1A E4F1 TFF1
COPS5
